microRNA set: ERF
Species: Homo sapiens
Database: miEAA, miRTarBase mature

microRNAs (3):
- hsa-miR-877-5p
- hsa-miR-1914-5p
- hsa-miR-124-3p
